Organism: Drosophila melanogaster
Source: Gene Ontology annotations
Aspect: biological process
Evidence codes: IMP mutant phenotype

Genes annotated directly (1):
- rk (rickets): involved in, IMP PMID:12151362

GO term: regulation of chitin-based cuticle tanning
Any process that modulates the frequency, rate or extent of chitin-based cuticular tanning.
Identifier: GO:0007564
Synonyms: regulation of cuticle tanning
Parent terms: is a regulation of multicellular organismal development
Regulates: regulates chitin-based cuticle sclerotization
